Organism: Homo sapiens
Source: miEAA, NPInter mature

microRNAs (77):
- hsa-miR-100-5p
- hsa-miR-106a-3p
- hsa-miR-106b-3p
- hsa-miR-1269a
- hsa-miR-1283
- hsa-miR-130a-3p
- hsa-miR-130b-3p
- hsa-miR-148a-3p
- hsa-miR-148b-3p
- hsa-miR-149-3p
- hsa-miR-152-3p
- hsa-miR-15b-3p
- hsa-miR-17-3p
- hsa-miR-19a-3p
- hsa-miR-19b-1-5p
- hsa-miR-20a-3p
- hsa-miR-20b-3p
- hsa-miR-216a-3p
- hsa-miR-23b-3p
- hsa-miR-300
- hsa-miR-301a-3p
- hsa-miR-301b-3p
- hsa-miR-302a-3p
- hsa-miR-302b-3p
- hsa-miR-302c-3p
- hsa-miR-302d-3p
- hsa-miR-302e
- hsa-miR-30b-3p
- hsa-miR-3167
- hsa-miR-3175
- hsa-miR-3202
- hsa-miR-328-3p
- hsa-miR-331-3p
- hsa-miR-339-5p
- hsa-miR-3666
- hsa-miR-369-3p
- hsa-miR-372-3p
- hsa-miR-373-3p
- hsa-miR-374c-5p
- hsa-miR-381-3p
- hsa-miR-4279
- hsa-miR-4295
- hsa-miR-4307
- hsa-miR-454-3p
- hsa-miR-500a-3p
- hsa-miR-501-3p
- hsa-miR-519a-3p
- hsa-miR-519b-3p
- hsa-miR-519c-3p
- hsa-miR-519d-3p
- hsa-miR-520a-3p
- hsa-miR-520b-3p
- hsa-miR-520c-3p
- hsa-miR-520d-3p
- hsa-miR-520e-3p
- hsa-miR-524-3p
- hsa-miR-526b-3p
- hsa-miR-545-3p
- hsa-miR-548a-3p
- hsa-miR-548e-3p
- hsa-miR-548f-3p
- hsa-miR-548g-3p
- hsa-miR-551b-3p
- hsa-miR-551b-5p
- hsa-miR-582-3p
- hsa-miR-592
- hsa-miR-597-5p
- hsa-miR-599
- hsa-miR-624-3p
- hsa-miR-655-3p
- hsa-miR-6893-3p
- hsa-miR-7-1-3p
- hsa-miR-7-2-3p
- hsa-miR-765
- hsa-miR-876-3p
- hsa-miR-888-3p
- hsa-miR-93-3p

microRNA set: MAP4
